# Mitochondrial processing peptidase complex

Organism: Homo sapiens
Source: Enrichr library Jensen COMPARTMENTS
Set type: proteins located in a subcellular compartment
Resource: http://compartments.jensenlab.org/

Genes (53):
DHFR GLRX2 OMA1 XPNPEP3 COL7A1 PMPCB THOP1 IGFBP4 NAGS CNOT1 PINK1 PHF12 AGK TOMM20 OTC HSPE1 IDE PARL YME1L1 UFD1 CCL15-CCL14 CFAP410 JUND PMPCA TOMM40
PARK7 RPS14 RHBDL1 UNG ATP23 PAPPA PRR16 UQCRQ CYC1 IGFBP5 UQCRFS1 ISCA2 NFS1 DMGDH EPHA2 AFG3L2 GZMM FDX1 FXN PANK2 TOMM70 ARG2 NLRC4 CYP11B2 CCL15
SDHB SPG7 NRDC
